Organism: Homo sapiens
Source: DisGeNET, all sources
Class: Congenital Abnormality

Score 0.1 to 0.3 (237):
ABCA4, AHR, ANK1, ARL3, RERE, ATRX, BBS1, BBS2, BBS4, CA4, CDC6, CHRNG, CNGB1, CNGA1, COL4A1, CRX, DAG1, DHCR7, DVL1, DVL3, ELN, EZH2, FKTN, GPC4, FGF8,
FGFR1, NR5A1, FZD2, GABRD, GAS1, GHR, GPC3, GLI2, GTF2I, GUCA1B, MNX1, HOXD13, IDH3A, IDH3B, IMPDH1, ISL1, LIG4, LIMK1, MAK, KMT2A, MYH3, NEK2, NODAL, NPHP1, NRL,
ROR2, ORC1, ORC4, OTX2, PAFAH1B1, PDE6A, PDE6G, PDE6B, PRRX1, PTCH1, RAD21, RAP1A, RAP1B, RBP3, PRPH2, RFC2, RGR, RHO, RLBP1, ROBO1, ROM1, RP9, RP1, RP2, RPGR,
RPE65, SAG, SALL1, SC5D, SHH, SIX3, SKI, SOX2, SOX3, SOX9, SRD5A2, SRY, TBCE, TBX3, TCOF1, CRIPTO, TGIF1, TSPYL1, TUB, TULP1, UBA1, USH2A, CLRN1, KDM6A, BEST1,
CLIP2, WNT5A, WNT7A, WT1, XRCC4, YWHAE, ZIC2, KMT2D, IFT88, MKKS, SMC1A, CDC45, CUL4B, OFD1, KCNAB2, TP63, EED, HESX1, PROM1, FOXH1, BAZ1B, SMC3, PRPF4, PRPF3, LARGE1,
LRAT, POLR1C, GTF2IRD1, IFT140, DHX38, WASHC5, ARNT2, NR2E3, TOPORS, RXYLT1, MERTK, POMT1, PRPF8, SDCCAG8, SRCAP, PNPLA6, IFT27, B4GAT1, RAB3GAP1, RAB18, TRIM32, SNRNP200, SMCHD1, ARHGEF18, CRB1,
GRIP1, GPR161, SUZ12, ARL2BP, ORC6, PRPF6, RAB3GAP2, FSCN2, NIPBL, PRPF31, IFT172, TBL2, BBS9, DLL1, CCDC22, POMT2, SCAPER, CDON, IMPG2, GMNN, WDPCP, POLR1D, DACT1, SUFU, LZTFL1,
AHI1, MKS1, DYNC2I1, SETD5, BBS7, POMGNT1, WDR11, MBD5, SPATA7, KIZ, HDAC8, KLHL7, WDR35, IFT80, KIAA1549, SLC7A14, AGBL5, PRDM16, SEMA4A, NSD1, NXN, FKRP, DYNC2H1, BBS10, ZNF408,
EHMT1, DHDDS, FRAS1, CEP290, CDT1, ARL6, FAM161A, POMK, PHF6, POMGNT2, DISP1, LHX4, DYNC2I2, CDHR1, BBIP1, REEP6, TWIST2, TTC8, TBC1D20, PROKR2, DIS3L2, BBS5, ZNF513, DNAJC19, HGSNAT,
RDH12, B3GALNT2, CFAP418, BBS12, ARX, UBR1, FREM2, EYS, CERKL, PCARE, CRPPA, PRCD

Disease: Congenital hypoplasia of penis
UMLS: C0266435
